# Phosphorylcholine

Organism: Homo sapiens
Source: Harmonizome dataset HMDB Metabolites of Enzymes
Set type: metabolite
Association: protein-metabolite associations by manual literature curation
Measurement: association by literature curation

Genes (14):
- SMPD4 (sphingomyelin phosphodiesterase 4)
- PCYT1A (phosphate cytidylyltransferase 1A, choline)
- SMPD1 (sphingomyelin phosphodiesterase 1)
- ADPRM (ADP-ribose/CDP-alcohol diphosphatase, manganese dependent)
- CHKA (choline kinase alpha)
- PHOSPHO1 (phosphoethanolamine/phosphocholine phosphatase 1)
- CHKB (choline kinase beta)
- CRP (C-reactive protein)
- ENPP7 (ectonucleotide pyrophosphatase/phosphodiesterase 7)
- PCYT1B (phosphate cytidylyltransferase 1B, choline)
- SMPD3 (sphingomyelin phosphodiesterase 3)
- ENPP6 (ectonucleotide pyrophosphatase/phosphodiesterase 6)
- ELSPBP1 (epididymal sperm binding protein 1)
- SMPD2 (sphingomyelin phosphodiesterase 2)

Link: http://www.hmdb.ca/metabolites/HMDB01565
